# Superinfection

Organism: Rattus norvegicus
Source: Rat Genome Database disease ontology annotations
Evidence codes: ISO sequence orthology

A frequent complication of drug therapy for microbial infection. It may result from opportunistic colonization following immunosuppression by the primary pathogen and can be influenced by the time interval between infections, microbial physiology, or host resistance. Experimental challenge and in vitro models are sometimes used in virulence and infectivity studies.

Genes annotated directly (1):
- Il33 (interleukin 33): ISO PMID:28401938

Identifier: DOID:9004036
Synonyms: Microbial Superinvasion; Microbial Superinvasions; Superinfections
Parent terms: is a Opportunistic Infections
